# rRNA binding

Organism: Nakaseomyces glabratus CBS 138
Source: Gene Ontology annotations
Aspect: molecular function
Evidence codes: IEA electronic annotation

Binding to a ribosomal RNA.

Genes annotated directly: enables, IEA (13):
CAGL0F04411g, CAGL0H02079g, CAGL0I01804g, CAGL0I01826g, CAGL0I07975g, CAGL0J10252g, CAGL0K09768g, CAGL0L10516g, CAGL0M03861g, CAGL0M06501g, CAGL0M10329g, RPL9A, RPL9B

Further genes annotated to more specific terms (1):
CAGL0G10021g

Identifier: GO:0019843
Parent terms: is a RNA binding
Child terms with annotated genes: 5S rRNA binding (1)
